# Epsilon cells

Organism: Mus musculus
Source: PanglaoDB
Organ: Pancreas
Germ layer: Endoderm

Canonical markers (44):
- Npy1r (neuropeptide Y receptor Y1)
- Col22a1 (collagen, type XXII, alpha 1)
- Ms4a8a (membrane-spanning 4-domains, subfamily A, member 8A)
- Frzb (frizzled-related protein)
- Bhmt (betaine-homocysteine methyltransferase)
- Spink1 (serine peptidase inhibitor, Kazal type 1)
- Anxa13 (annexin A13)
- Vtn (vitronectin)
- Xylb (xylulokinase homolog (H. influenzae))
- Slc7a9 (solute carrier family 7 (cationic amino acid transporter, y+ system), member 9)
- Phgr1 (proline/histidine/glycine-rich 1)
- Oprk1 (opioid receptor, kappa 1)
- Ghrl (ghrelin)
- Aff3 (AF4/FMR2 family, member 3)
- Elovl2 (ELOVL fatty acid elongase 2)
- Hrh2 (histamine receptor H2)
- Myo1a (myosin IA)
- Cd109 (CD109 antigen)
- Cox6a2 (cytochrome c oxidase subunit 6A2)
- Pcsk6 (proprotein convertase subtilisin/kexin type 6)
- Gramd2a (GRAM domain containing 2A)
- Itga4 (integrin alpha 4)
- Arx (aristaless related homeobox)
- Ptger4 (prostaglandin E receptor 4 (subtype EP4))
- Vstm2l (V-set and transmembrane domain containing 2-like)
- Thsd4 (thrombospondin, type I, domain containing 4)
- Eya4 (EYA transcriptional coactivator and phosphatase 4)
- Hmgcs2 (3-hydroxy-3-methylglutaryl-Coenzyme A synthase 2)
- S100a6 (S100 calcium binding protein A6 (calcyclin))
- Col12a1 (collagen, type XII, alpha 1)
- Sptssb (serine palmitoyltransferase, small subunit B)
- Asgr1 (asialoglycoprotein receptor 1)
- Tm4sf5 (transmembrane 4 superfamily member 5)
- Olfml3 (olfactomedin-like 3)
- Fam124a (family with sequence similarity 124, member A)
- Corin (corin, serine peptidase)
- Slc6a16 (solute carrier family 6, member 16)
- Nkx2-2 (NK2 homeobox 2)
- Adamts6 (ADAM metallopeptidase with thrombospondin type 1 motif 6)
- Bmp4 (bone morphogenetic protein 4)
- Krt8 (keratin 8)
- Calcr (calcitonin receptor)
- Acsl1 (acyl-CoA synthetase long-chain family member 1)
- Apoh (apolipoprotein H)
